regulation of protein localization to nucleolus
Saccharomyces cerevisiae S288C, Gene Ontology annotations

Any process that modulates the frequency, rate or extent of protein localization to nucleolus.

Identifier: GO:1904749
Synonyms: regulation of protein localisation in nucleolus; regulation of protein localisation to nucleolus; regulation of protein localization in nucleolus
Parent terms: is a regulation of protein localization to nucleus
Regulates: regulates protein localization to nucleolus
Child terms with annotated genes: negative regulation of protein localization to nucleolus (7); positive regulation of protein localization to nucleolus (1)
Aspect: biological process
Evidence codes: IMP mutant phenotype

Genes annotated directly (1):
- CDC5 (polo kinase CDC5): acts upstream of or within, IMP (has input SGD:S000218071) PMID:33481703

Further genes annotated to more specific terms (7):
BNS1, ESP1, NET1, CDC15, SPO12, TEM1, SPS1
